Gene set: history
Species: Homo sapiens
Database: Harmonizome dataset GeneRIF Biological Term Annotations
Set type: biological term
Association: gene-biological term associations from literature-supported statements describing functions of genes
Measurement: association by literature curation

Genes (368):
F2RL2 PSEN1 NR1H4 CP MBL2 IL10 EPHA2 STK11 TLR6 ERCC4 UCHL1 ATXN2 POMC HLA-B COL4A4 CRH TLR4 COL6A1 PGF TSC1 FGB PMS1 SATB1 BAP1 HSPD1
AHR CYP2E1 VHL NR3C1 LIPC RXRB BRCA2 TNFSF14 FOS SCN1A ESR1 CLDN5 MPL FKBP5 HSD3B1 TLR2 APOB CD40 GATA1 IGHM NPR1 CAT CDKN1C NOTCH3 RNASEL
NDP CGA CTSC BRCA1 WT1 GGT1 GJB6 ERCC2 IGF1 TLR9 WFS1 ELAC2 TOP2A CDH1 LPA IGF1R TAP1 ATP7A CEBPA C1QA PCBP1 SNORD115-1 IL13 ANXA5 BST1
PCDH19 IL1B CRP MUTYH OAZ1 ERBB2 C9orf72 NPC2 MAOA TCF7L2 HNF1A C3 ACTA1 CYP1A2 IL4 IRF3 ADIPOQ CD1D AVPR1A GHR SFTPA1 COL2A1 BRAP GC APOE
AQP4 CHRNE EGFR AKR1C3 ABCA4 FGF10 SLC6A4 ATXN7 FOXP3 KCNQ1 FMO3 ADAMTS13 ITLN1 PTPA THBD SDHB HLA-G MTHFR TNF INS IL2RA CYP1A1 ATXN1 CDKN2A-AS1 SLC11A2
PGR PEBP1 PLCE1 CYP2C19 CDKN1A FABP4 HABP2 COL1A1 ADIPOR2 GBA1 PRRT2 SPP1 PAH AR ARG2 JAK2 KRAS PMCH CCM2 NPR3 SGCE MEFV CD44 ADPGK SSTR3
HNF4A NOS3 MSH2 PAEP GOT1 NPM1 LRP8 BRAF IL18 NRG1 F8 TPH1 IFNL3 ALDH2 TP53 CDX2 ADIPOR1 COX4I1 POLG PANK2 MYC IDH2 LCT MT-TM ERG
ACTN3 CFTR FLT1 TRPV1 F5 HTT MYH11 GHRL STX16 PLA2G6 F2 GSTM1 MMP25 GSTO2 LRRK2 IL1RN IRF7 NKX2-5 FMR1 FLT4 ADRB1 GSTT1 NHERF1 GPT HTR2A
PRNP SRSF1 CYP2A6 XRCC3 PTPN22 SERPINC1 LEP TGFB1 IDH1 RET ABCA1 GP1BA DRD4 SLC26A4 CYP2C9 SPAST CDK4 ADAMTS4 FGA AMD1 RTEL1 RETN PROS1 AICDA LGALS7
BDNF PTGS2 CDKN1B COL3A1 RUNX3 HTRA1 CCND1 MSR1 DRD2 MYH9 PPM1D MMP1 ADH1B MT-CO3 DMD PKD1 VAPB AGXT LMNA TRA IRS1 NBEA BARD1 PROC MC1R
RB1 NPY MLH1 CETP PTPRN CYP2C8 HOXB13 TMC8 SMAD4 UGT2B17 GLB1 VEGFA WWOX STAT6 SQSTM1 SNCA MOBP TLR7 CHFR ALK MSH6 PNLIP UGT1A1 OAZ2 CYP2J2
ADAM33 ASPM PMS2 MCAM ATXN3 ANGPT1 AGT TNFRSF11B ICAM1 ADA MCM2 RLN1 MECP2 AFG3L2 BRINP3 NAT2 RIC3 PTX3 FLG AIP EDA2R IRGM PLEKHA1 IL6 AXIN2
C5 KDM5D FLT3 ANKK1 TTR UBE3A RAD51C HRAS OXTR NPPB UBASH3A IAPP DBH IFNG TSC2 BMP2 APOBEC3G CHEK2 TRG CFH PALB2 TARDBP ACE ESR2 FGF3
TMC6 TFPI GJB2 APOA1 CXCL9 AURKA ALDH1B1 PRKAR1A HLA-DRB1 FOXC2 SMARCB1 CERT1 NOD2 CX3CL1 FGFR2 NR5A1 NFKB1 TNFRSF13C DNM2 KCNH2 CASP8 ATM CDKN2A APC PHF6
CLDN19 TAX1BP1 DHDH F7 MAPT AMH CCR7 FGFR1 LMX1B TPSAB1 CHGB TPH2 ALOX15B GABRA1 GLDC SELPLG PRKN MMP2
